CHD3 (chromodomain helicase DNA binding protein 3)
Homo sapiens, ChIP-Atlas target genes

Method: ChIP-seq peaks within 1 kb of the transcription start site, averaged over public experiments; at most 1,000 genes are listed

Genes ranked by mean peak score (11):
MTRNR2L2 RGPD2 RGPD1 MTRNR2L8 MTRNR2L9 RPS14 DTD1 CLPB AP2A2 SMARCD2 TJP3
